Organism: Caenorhabditis elegans
Source: Alliance of Genome Resources disease annotations
Evidence codes: IEA electronic annotation

Associated genes (2):
- cki-2 (Cyclin-dependent kinase inhibitor domain-containing protein): implicated via orthology, IEA based on CDKN1B (Hsa)
- cki-1 (Cyclin-dependent kinase inhibitor 1): implicated via orthology, IEA based on CDKN1B (Hsa)

Disease: multiple endocrine neoplasia type 4
A multiple endocrine neoplasia that is characterized by hyperparathyroidism and multiple endocrine tumors and that has material basis in mutations in the CDKN1B gene on chromosome 12p13 resulting in a reduction in the amount of functional p27 tumor suppressor protein which allows cells to grow and divide unchecked.
Identifier: DOID:0080137
Synonyms: MEN4; multiple endocrine neoplasia, type IV
Parent terms: is a autosomal dominant disease; is a multiple endocrine neoplasia
